Set: Cutaneous Finger Syndactyly
Species: Homo sapiens
Database: Harmonizome dataset DisGeNET Gene-Disease Associations
Description: A soft tissue continuity in the A/P axis between two fingers that extends distally to at least the level of the proximal interphalangeal joints, or a soft tissue continuity in the A/P axis between two fingers that lies significantly distal to the flexion crease that overlies the metacarpophalangeal joint of the adjacent fingers. (Human Phenotype Ontology, HP_0010554)
Link: https://www.disgenet.org/browser/0/1/0/C4021254
Set type: disease
Association: gene-disease associations curated from genetic association studies
Measurement: genetic association by data aggregation from genome-wide association and other genetic association studies

Genes (20):
- MEGF8 (multiple EGF like domains 8)
- GJA1 (gap junction protein alpha 1)
- PIEZO2 (piezo type mechanosensitive ion channel component 2)
- PAX3 (paired box 3)
- GLI3 (GLI family zinc finger 3)
- NOG (noggin)
- HOXD13 (homeobox D13)
- DCHS1 (dachsous cadherin-related 1)
- FGFR2 (fibroblast growth factor receptor 2)
- LRP4 (LDL receptor related protein 4)
- CCBE1 (collagen and calcium binding EGF domains 1)
- CHSY1 (chondroitin sulfate synthase 1)
- FRAS1 (Fraser extracellular matrix complex subunit 1)
- ORC1 (origin recognition complex subunit 1)
- SMO (smoothened, frizzled class receptor)
- LEMD3 (LEM domain containing 3)
- IRF6 (interferon regulatory factor 6)
- FAT4 (FAT atypical cadherin 4)
- NECTIN1 (nectin cell adhesion molecule 1)
- NECTIN4 (nectin cell adhesion molecule 4)
